GO term: enoyl-CoA hydratase activity
Species: Candida albicans SC5314
Database: Gene Ontology annotations
Description: Catalysis of the reaction: a 3-hydroxy-fatty acyl-CoA = a enoyl-CoA + H2O. This reaction usually occurs in the reverse direction, leading to the reduction of the double bound of enoyl-CoA in position 2 or 3. Specific reactions catalyzed include: a 4-saturated-(3S)-3-hydroxyacyl-CoA = a (3E)-enoyl-CoA + H2O and a (3S)-3-hydroxyacyl-CoA = a (2E)-enoyl-CoA + H2O.
Identifier: GO:0004300
Synonyms: 3-hydroxy-fatty acyl-CoA dehydratase; 3-hydroxyacyl-CoA dehydratase; short-chain enoyl-CoA hydratase activity
Parent terms: is a hydro-lyase activity
Child terms with annotated genes: 3-hydroxyacyl-CoA dehydratase activity (3)
Aspect: molecular function
Evidence codes: IBA biological aspect of ancestor

Genes annotated directly (1):
- FOX2 (bifunctional hydroxyacyl-CoA dehydrogenase/enoyl-CoA hydratase): enables, IBA

Further genes annotated to more specific terms (3):
- CAALFM_C703040WA (uncharacterized protein)
- CAALFM_C703050WA (enoyl-CoA hydratase)
- CAALFM_CR05140WA (uncharacterized protein)
